Organism: Schizosaccharomyces pombe
Source: PomBase single-locus phenotype annotations (part 2 of 2)

Genes whose perturbation gives this phenotype, continued:
- rdp1 (RNA-directed RNA polymerase (RDRC) Rdp1): rdp1delta (deletion, cell growth assay) PMID:37787768
- rei1 (ribosome biogenesis protein): rei1delta (deletion, cell growth assay) PMID:37787768
- rer1: rer1delta (deletion, cell growth assay) PMID:37787768
- res2: res2delta (deletion, cell growth assay) PMID:37787768
- rex1: rex1delta (deletion, cell growth assay) PMID:37787768
- rex4: rex4delta (deletion, cell growth assay) PMID:37787768
- rgs1: rgs1delta (deletion, cell growth assay) PMID:37787768
- rhs1: rhs1delta (deletion, cell growth assay) PMID:37787768
- ric1: ric1delta (deletion, cell growth assay) PMID:37787768
- rit1: rit1delta (deletion, cell growth assay) PMID:37787768
- rlc1: rlc1delta (deletion, cell growth assay) PMID:37787768
- rng8: rng8delta (deletion, cell growth assay) PMID:37787768
- rnp24: rnp24delta (deletion, cell growth assay) PMID:37787768
- rod1: rod1delta (deletion, cell growth assay) PMID:37787768
- rpa12 (DNA-directed RNA polymerase I core subunit Rpa12): rpa12delta (deletion, cell growth assay) PMID:37787768
- rpa34: rpa34delta (deletion, cell growth assay) PMID:37787768
- rpl1002: rpl1002delta (deletion, cell growth assay) PMID:37787768
- rpl1102: rpl1102delta (deletion, cell growth assay) PMID:37787768
- rpl1201: rpl1201delta (deletion, cell growth assay) PMID:37787768
- rpl15: rpl15delta (deletion, cell growth assay) PMID:37787768
- rpl1502: rpl1502delta (deletion, cell growth assay) PMID:37787768
- rpl1601: rpl1601delta (deletion, cell growth assay) PMID:37787768
- rpl1602: rpl1602delta (deletion, cell growth assay) PMID:37787768
- rpl1701 (60S ribosomal protein uL22 RPL17): rpl1701delta (deletion, cell growth assay) PMID:37787768
- rpl1702: rpl1702delta (deletion, cell growth assay) PMID:37787768
- rpl1801: rpl1801delta (deletion, cell growth assay) PMID:37787768
- rpl1902: rpl1902delta (deletion, cell growth assay) PMID:37787768
- rpl2001: rpl2001delta (deletion, cell growth assay) PMID:37787768
- rpl2002: rpl2002delta (deletion, cell growth assay) PMID:37787768
- rpl2301: rpl2301delta (deletion, cell growth assay) PMID:37787768
- rpl2401: rpl2401delta (deletion, cell growth assay) PMID:37787768
- rpl2402: rpl2402delta (deletion, cell growth assay) PMID:37787768
- rpl2702: rpl2702delta (deletion, cell growth assay) PMID:37787768
- rpl2801: rpl2801delta (deletion, cell growth assay) PMID:37787768
- rpl2802: rpl2802delta (deletion, cell growth assay) PMID:37787768
- rpl302: rpl302delta (deletion, cell growth assay) PMID:37787768
- rpl3202: rpl3202delta (deletion, cell growth assay) PMID:37787768
- rpl35A02: rpl35A02delta (deletion, cell growth assay) PMID:37787768
- rpl3601 (60S ribosomal protein L36): rpl3601delta (deletion, cell growth assay) PMID:37787768
- rpl3702: rpl3702delta (deletion, cell growth assay) PMID:37787768
- rpl3703: rpl3703delta (deletion, cell growth assay) PMID:37787768
- rpl3801: rpl3801delta (deletion, cell growth assay) PMID:37787768
- rpl39: rpl39delta (deletion, cell growth assay) PMID:37787768
- rpl4301: rpl4301delta (deletion, cell growth assay) PMID:37787768
- rpl4302: rpl4302delta (deletion, cell growth assay) PMID:37787768
- rpl6: rpl6delta (deletion, cell growth assay) PMID:37787768
- rpl702: rpl702delta (deletion, cell growth assay) PMID:37787768
- rpl901: rpl901delta (deletion, cell growth assay) PMID:37787768
- rpn1302: rpn1302delta (deletion, cell growth assay) PMID:37787768
- rpp101: rpp101delta (deletion, cell growth assay) PMID:37787768
- rpp102 (ribosomal protein P1): rpp102delta (deletion, cell growth assay) PMID:37787768
- rpp103: rpp103delta (deletion, cell growth assay) PMID:37787768
- rpp201: rpp201delta (deletion, cell growth assay) PMID:37787768
- rpp203: rpp203delta (deletion, cell growth assay) PMID:37787768
- rps001: rps001delta (deletion, cell growth assay) PMID:37787768
- rps002: rps002delta (deletion, cell growth assay) PMID:37787768
- rps1002 (40S ribosomal protein eS10): rps1002delta (deletion, cell growth assay) PMID:37787768
- rps101: rps101delta (deletion, cell growth assay) PMID:37787768
- rps1102: rps1102delta (deletion, cell growth assay) PMID:37787768
- rps1201: rps1201delta (deletion, cell growth assay) PMID:37787768
- rps1401: rps1401delta (deletion, cell growth assay) PMID:37787768
- rps1501: rps1501delta (deletion, cell growth assay) PMID:37787768
- rps1502: rps1502delta (deletion, cell growth assay) PMID:37787768
- rps1602: rps1602delta (deletion, cell growth assay) PMID:37787768
- rps1701: rps1701delta (deletion, cell growth assay) PMID:37787768
- rps1702: rps1702delta (deletion, cell growth assay) PMID:37787768
- rps2401: rps2401delta (deletion, cell growth assay) PMID:37787768
- rps2601: rps2601delta (deletion, cell growth assay) PMID:37787768
- rps2602: rps2602delta (deletion, cell growth assay) PMID:37787768
- rps2801: rps2801delta (deletion, cell growth assay) PMID:37787768
- rps2802: rps2802delta (deletion, cell growth assay) PMID:37787768
- rps401: rps401delta (deletion, cell growth assay) PMID:37787768
- rps402: rps402delta (deletion, cell growth assay) PMID:37787768
- rps403: rps403delta (deletion, cell growth assay) PMID:37787768
- rps502: rps502delta (deletion, cell growth assay) PMID:37787768
- rpt6: rpt6delta (deletion, cell growth assay) PMID:37787768
- rqt2: rqt2delta (deletion, cell growth assay) PMID:37787768
- rtn1: rtn1delta (deletion, cell growth assay) PMID:37787768
- ryh1: ryh1delta (deletion, cell growth assay) PMID:37787768
- sac12: sac12delta (deletion, cell growth assay) PMID:37787768
- saf1: saf1delta (deletion, cell growth assay) PMID:37787768
- say1: say1delta (deletion, cell growth assay) PMID:37787768
- scd2: scd2delta (deletion, cell growth assay) PMID:37787768
- sck2 (serine/threonine protein kinase S6K family Sck2): sck2delta (deletion, cell growth assay) PMID:37787768
- scs7: scs7delta (deletion, cell growth assay) PMID:37787768
- sec28: sec28delta (deletion, cell growth assay) PMID:37787768
- sep1: sep1delta (deletion, cell growth assay) PMID:37787768
- set10: set10delta (deletion, cell growth assay) PMID:37787768
- set5: set5delta (deletion, cell growth assay) PMID:37787768
- sey1: sey1delta (deletion, cell growth assay) PMID:37787768
- sfp47: sfp47delta (deletion, cell growth assay) PMID:37787768
- sfr1: sfr1delta (deletion, cell growth assay) PMID:37787768
- sft1: sft1delta (deletion, cell growth assay) PMID:37787768
- sgf29 (SAGA complex subunit Sgf29): sgf29delta (deletion, cell growth assay) PMID:37787768
- shd1 (Sla1 family protein Shd1): shd1delta (deletion, cell growth assay) PMID:37787768
- sin1: sin1delta (deletion, cell growth assay) PMID:37787768
- ski2: ski2delta (deletion, cell growth assay) PMID:37787768
- ski3: ski3delta (deletion, cell growth assay) PMID:37787768
- sls1: sls1delta (deletion, cell growth assay) PMID:37787768
- smd3: smd3delta (deletion, cell growth assay) PMID:37787768
- snf5: snf5delta (deletion, cell growth assay) PMID:37787768
- snf59: snf59delta (deletion, cell growth assay) PMID:37787768
- snx12: snx12delta (deletion, cell growth assay) PMID:37787768
- snx41: snx41delta (deletion, cell growth assay) PMID:37787768
- spa2: spa2delta (deletion, cell growth assay) PMID:37787768
- spc19: spc19delta (deletion, cell growth assay) PMID:37787768
- spc2: spc2delta (deletion, cell growth assay) PMID:37787768
- spf1: spf1delta (deletion, cell growth assay) PMID:37787768
- spf31: spf31delta (deletion, cell growth assay) PMID:37787768
- spn1: spn1delta (deletion, cell growth assay) PMID:37787768
- spn4: spn4delta (deletion, cell growth assay) PMID:37787768
- spo5: spo5delta (deletion, cell growth assay) PMID:37787768
- SPOM_SPAC1039.06: SPAC1039.06delta (deletion, cell growth assay) PMID:37787768
- SPOM_SPAC1039.08: soa1delta (deletion, cell growth assay) PMID:37787768
- SPOM_SPAC12G12.16C: SPAC12G12.16cdelta (deletion, cell growth assay) PMID:37787768
- SPOM_SPAC1786.04: SPAC1786.04delta (deletion, cell growth assay) PMID:37787768
- SPOM_SPAC1805.14: SPAC1805.14delta (deletion, cell growth assay) PMID:37787768
- SPOM_SPAC1805.16C: SPAC1805.16cdelta (deletion, cell growth assay) PMID:37787768
- SPOM_SPAC186.03 (L-asparaginase): SPAC186.03delta (deletion, cell growth assay) PMID:37787768
- SPOM_SPAC18B11.03C: SPAC18B11.03cdelta (deletion, cell growth assay) PMID:37787768
- SPOM_SPAC18B11.11: SPAC18B11.11delta (deletion, cell growth assay) PMID:37787768
- SPOM_SPAC18G6.13: eas1delta (deletion, cell growth assay) PMID:37787768
- SPOM_SPAC1B3.01C: SPAC1B3.01cdelta (deletion, cell growth assay) PMID:37787768
- SPOM_SPAC1F12.10C: SPAC1F12.10cdelta (deletion, cell growth assay) PMID:37787768
- SPOM_SPAC20G4.09: SPAC20G4.09delta (deletion, cell growth assay) PMID:37787768
- SPOM_SPAC20G8.02: SPAC20G8.02delta (deletion, cell growth assay) PMID:37787768
- SPOM_SPAC212.02: SPAC212.02delta (deletion, cell growth assay) PMID:37787768
- SPOM_SPAC22F8.03C: SPAC22F8.03cdelta (deletion, cell growth assay) PMID:37787768
- SPOM_SPAC23D3.13C: mon2delta (deletion, cell growth assay) PMID:37787768
- SPOM_SPAC24H6.13: SPAC24H6.13delta (deletion, cell growth assay) PMID:37787768
- SPOM_SPAC27E2.01 (glycosyl hydrolase family 13 protein): SPAC27E2.01delta (deletion, cell growth assay) PMID:37787768
- SPOM_SPAC27E2.11C: SPAC27E2.11cdelta (deletion, cell growth assay) PMID:37787768
- SPOM_SPAC30D11.14C: SPAC30D11.14cdelta (deletion, cell growth assay) PMID:37787768
- SPOM_SPAC3C7.04: SPAC3C7.04delta (deletion, cell growth assay) PMID:37787768
- SPOM_SPAC458.02C (mRNP complex protein): SPAC458.02cdelta (deletion, cell growth assay) PMID:37787768
- SPOM_SPAC4F10.16C: SPAC4F10.16cdelta (deletion, cell growth assay) PMID:37787768
- SPOM_SPAC607.02C: SPAC607.02cdelta (deletion, cell growth assay) PMID:37787768
- SPOM_SPAC683.03: SPAC683.03delta (deletion, cell growth assay) PMID:37787768
- SPOM_SPAC688.16: SPAC688.16delta (deletion, cell growth assay) PMID:37787768
- SPOM_SPAC694.02: SPAC694.02delta (deletion, cell growth assay) PMID:37787768
- SPOM_SPAC694.04C: myg1delta (deletion, cell growth assay) PMID:37787768
- SPOM_SPAC7D4.12C: SPAC7D4.12cdelta (deletion, cell growth assay) PMID:37787768
- SPOM_SPAC869.03C: SPAC869.03cdelta (deletion, cell growth assay) PMID:37787768
- SPOM_SPAC8C9.04: SPAC8C9.04delta (deletion, cell growth assay) PMID:37787768
- SPOM_SPAC8E11.05C: laa2delta (deletion, cell growth assay) PMID:37787768
- SPOM_SPAC8E11.06: SPAC8E11.06delta (deletion, cell growth assay) PMID:37787768
- SPOM_SPAC9.02C: SPAC9.02cdelta (deletion, cell growth assay) PMID:37787768
- SPOM_SPAC9.07C (GTPase Rbg1): SPAC9.07cdelta (deletion, cell growth assay) PMID:37787768
- SPOM_SPAC977.14C: SPAC977.14cdelta (deletion, cell growth assay) PMID:37787768
- SPOM_SPAP8A3.07C: aro3delta (deletion, cell growth assay) PMID:37787768
- SPOM_SPBC1105.01 (rRNA-processing Rrp12-like protein): SPBC1105.01delta (deletion, cell growth assay) PMID:37787768
- SPOM_SPBC12D12.05C: SPBC12D12.05cdelta (deletion, cell growth assay) PMID:37787768
- SPOM_SPBC1604.03C: SPBC1604.03cdelta (deletion, cell growth assay) PMID:37787768
- SPOM_SPBC1703.13C: mir1delta (deletion, cell growth assay) PMID:37787768
- SPOM_SPBC21.03C: SPBC21.03cdelta (deletion, cell growth assay) PMID:37787768
- SPOM_SPBC21B10.08C (uncharacterized protein): SPBC21B10.08cdelta (deletion, cell growth assay) PMID:37787768
- SPOM_SPBC32H8.01C: vfa1delta (deletion, cell growth assay) PMID:37787768
- SPOM_SPBC36.01C: SPBC36.01cdelta (deletion, cell growth assay) PMID:37787768
- SPOM_SPBC36.02C: SPBC36.02cdelta (deletion, cell growth assay) PMID:37787768
- SPOM_SPBC36.11: SPBC36.11delta (deletion, cell growth assay) PMID:37787768
- SPOM_SPBC651.07: SPBC651.07delta (deletion, cell growth assay) PMID:37787768
- SPOM_SPBC685.08: SPBC685.08delta (deletion, cell growth assay) PMID:37787768
- SPOM_SPBC776.06C: SPBC776.06cdelta (deletion, cell growth assay) PMID:37787768
- SPOM_SPBC9B6.11C: SPBC9B6.11cdelta (deletion, cell growth assay) PMID:37787768
- SPOM_SPBP23A10.11C (circularly permuted 1,3-beta-glucanase): SPBP23A10.11cdelta (deletion, cell growth assay) PMID:37787768
- SPOM_SPBP4H10.16C: SPBP4H10.16cdelta (deletion, cell growth assay) PMID:37787768
- SPOM_SPBPB10D8.04C: ssu1delta (deletion, cell growth assay) PMID:37787768
- SPOM_SPBPB10D8.07C: ssu4delta (deletion, cell growth assay) PMID:37787768
- SPOM_SPCC1450.12: SPCC1450.12delta (deletion, cell growth assay) PMID:37787768
- SPOM_SPCC1620.12C: SPCC1620.12cdelta (deletion, cell growth assay) PMID:37787768
- SPOM_SPCC1672.11C: SPCC1672.11cdelta (deletion, cell growth assay) PMID:37787768
- SPOM_SPCC18.17C: hsm3delta (deletion, cell growth assay) PMID:37787768
- SPOM_SPCC24B10.18: SPCC24B10.18delta (deletion, cell growth assay) PMID:37787768
- SPOM_SPCC320.03: rgt1delta (deletion, cell growth assay) PMID:37787768
- SPOM_SPCC320.06: SPCC320.06delta (deletion, cell growth assay) PMID:37787768
- SPOM_SPCC4G3.12C: SPCC4G3.12cdelta (deletion, cell growth assay) PMID:37787768
- SPOM_SPCC553.12C: SPCC553.12cdelta (deletion, cell growth assay) PMID:37787768
- SPOM_SPCC576.02: SPCC576.02delta (deletion, cell growth assay) PMID:37787768
- SPOM_SPCC594.02C: SPCC594.02cdelta (deletion, cell growth assay) PMID:37787768
- SPOM_SPCC594.04C (steroid oxidoreductase superfamily protein): SPCC594.04cdelta (deletion, cell growth assay) PMID:37787768
- SPOM_SPCC63.06: wdr89delta (deletion, cell growth assay) PMID:37787768
- SPOM_SPCC63.13: SPCC63.13delta (deletion, cell growth assay) PMID:37787768
- SPOM_SPCC663.18: SPCC663.18delta (deletion, cell growth assay) PMID:37787768
- SPOM_SPCC736.02: SPCC736.02delta (deletion, cell growth assay) PMID:37787768
- SPOM_SPCC777.17C: SPCC777.17cdelta (deletion, cell growth assay) PMID:37787768
- SPOM_SPCC794.15: SPCC794.15delta (deletion, cell growth assay) PMID:37787768
- spt6: spt6delta (deletion, cell growth assay) PMID:37787768
- sre2: sre2delta (deletion, cell growth assay) PMID:37787768
- sro1: sro1delta (deletion, cell growth assay) PMID:37787768
- srs2: srs2delta (deletion, cell growth assay) PMID:37787768
- ssr3: ssr3delta (deletion, cell growth assay) PMID:37787768
- stc1: stc1delta (deletion, cell growth assay) PMID:37787768
- ste24 (zinc metalloprotease Ste24): ste24delta (deletion, cell growth assay) PMID:37787768
- stm1 (G-protein-coupled receptor Stm1): stm1delta (deletion, cell growth assay) PMID:37787768
- str1: str1delta (deletion, cell growth assay) PMID:37787768
- sty1: sty1delta (deletion, cell growth assay) PMID:37787768
- sul1: sul1delta (deletion, cell growth assay) PMID:37787768
- svf1: svf1delta (deletion, cell growth assay) PMID:37787768
- svp26 (protein SVP26): svp26delta (deletion, cell growth assay) PMID:37787768
- swc2: swc2delta (deletion, cell growth assay) PMID:37787768
- swc3: swc3delta (deletion, cell growth assay) PMID:37787768
- swd22: swd22delta (deletion, cell growth assay) PMID:37787768
- swi3: swi3delta (deletion, cell growth assay) PMID:37787768
- swi6 (heterochromatin (HP1) family chromodomain protein Swi6): swi6delta (deletion, cell growth assay) PMID:37787768
- swr1: swr1delta (deletion, cell growth assay) PMID:37787768
- syt22: syt22delta (deletion, cell growth assay) PMID:37787768
- tam12: tam12delta (deletion, cell growth assay) PMID:37787768
- tas3: tas3delta (deletion, cell growth assay) PMID:37787768
- tea1: tea1delta (deletion, cell growth assay) PMID:37787768
- tea2: tea2delta (deletion, cell growth assay) PMID:37787768
- tea4: tea4delta (deletion, cell growth assay) PMID:37787768
- ted1: ted1delta (deletion, cell growth assay) PMID:37787768
- tfs1: tfs1delta (deletion, cell growth assay) PMID:37787768
- tip1: tip1delta (deletion, cell growth assay) PMID:37787768
- tip41: tip41delta (deletion, cell growth assay) PMID:37787768
- tma20: tma20delta (deletion, cell growth assay) PMID:37787768
- tmf1: tmf1delta (deletion, cell growth assay) PMID:37787768
- toc1: toc1delta (deletion, cell growth assay) PMID:37787768
- top1: top1delta (deletion, cell growth assay) PMID:37787768
- tos4: tos4delta (deletion, cell growth assay) PMID:37787768
- tps3: tps3delta (deletion, cell growth assay) PMID:37787768
- trk1 (plasma membrane potassium ion transmembrane transporter Trk1): trk1delta (deletion, cell growth assay) PMID:37787768
- trm1: trm1delta (deletion, cell growth assay) PMID:37787768
- trm61: trm61delta (deletion, cell growth assay) PMID:37787768
- trm8: trm8delta (deletion, cell growth assay) PMID:37787768
- trm82: trm82delta (deletion, cell growth assay) PMID:37787768
- trm9 (tRNA (uridine) methyltransferase trm9): trm9delta (deletion, cell growth assay) PMID:37787768
- trt1 (telomerase reverse transcriptase Trt1): trt1delta (deletion, cell growth assay) PMID:37787768
- tsc1: tsc1delta (deletion, cell growth assay) PMID:37787768
- tsc2: tsc2delta (deletion, cell growth assay) PMID:37787768
- tsr401: tsr401delta (deletion, cell growth assay) PMID:37787768
- txl1: txl1delta (deletion, cell growth assay) PMID:37787768
- uba2: uba2delta (deletion, cell growth assay) PMID:37787768
- ubc1: ubc1delta (deletion, cell growth assay) PMID:37787768
- ubi1: ubi1delta (deletion, cell growth assay) PMID:37787768
- ubi2: ubi2delta (deletion, cell growth assay) PMID:37787768
- ubi5: ubi5delta (deletion, cell growth assay) PMID:37787768
- ubp14: ubp14delta (deletion, cell growth assay) PMID:37787768
- ubx2: ubx2delta (deletion, cell growth assay) PMID:37787768
- ubx4: ubx4delta (deletion, cell growth assay) PMID:37787768
- ufd2: ufd2delta (deletion, cell growth assay) PMID:37787768
- ugp1: ugp1delta (deletion, cell growth assay) PMID:37787768
- ulp2: ulp2delta (deletion, cell growth assay) PMID:37787768
- upf1: upf1delta (deletion, cell growth assay) PMID:37787768
- upf3: upf3delta (deletion, cell growth assay) PMID:37787768
- uro1: uro1delta (deletion, cell growth assay) PMID:37787768
- usp102: usp102delta (deletion, cell growth assay) PMID:37787768
- utp16: utp16delta (deletion, cell growth assay) PMID:37787768
- vac8: vac8delta (deletion, cell growth assay) PMID:37787768
- vhc1: vhc1delta (deletion, cell growth assay) PMID:37787768
- vps10: vps10delta (deletion, cell growth assay) PMID:37787768
- vps11: vps11delta (deletion, cell growth assay) PMID:37787768
- vps55 (protein Vps55): vps55delta (deletion, cell growth assay) PMID:37787768
- vps71: vps71delta (deletion, cell growth assay) PMID:37787768
- vsl1: vsl1delta (deletion, cell growth assay) PMID:37787768
- wdr83: wdr83delta (deletion, cell growth assay) PMID:37787768
- wis4: wis4delta (deletion, cell growth assay) PMID:37787768
- wwm3: wwm3delta (deletion, cell growth assay) PMID:37787768
- xan1: xan1delta (deletion, cell growth assay) PMID:37787768
- xks1: xks1delta (deletion, cell growth assay) PMID:37787768
- yip5: yip5delta (deletion, cell growth assay) PMID:37787768
- ynd1 (apyrase): ynd1delta (deletion, cell growth assay) PMID:37787768
- yos9: yos9delta (deletion, cell growth assay) PMID:37787768
- yox1: yox1delta (deletion, cell growth assay) PMID:37787768
- ypt7: ypt7delta (deletion, cell growth assay) PMID:37787768
- ysp2: ysp2delta (deletion, cell growth assay) PMID:37787768

Phenotype: increased cell population growth during glucose starvation
A cell growth phenotype in which cell population growth is increased relative to normal under conditions of glucose starvation.
Identifier: FYPO:0003938
Synonyms: increased cell population growth during glucose depletion; increased cell population growth during glucose deprivation; increased cell population growth in response to glucose starvation
Parent terms: is a increased cell population growth
